Organism: Homo sapiens
Source: DSigDB
Evidence: PubChem bioassay activity

Targets (1):
- HTR6 (5-hydroxytryptamine receptor 6)

Compound: Sb 271046
